Organism: Xenopus tropicalis
Source: Gene Ontology annotations
Aspect: biological process
Evidence codes: IBA biological aspect of ancestor; IEA electronic annotation

Genes annotated directly (2):
- pdzd11 (PDZ domain containing 11): acts upstream of or within, IEA | involved in, IBA
- plekha7 (pleckstrin homology domain containing A7): involved in, IBA

Genes annotated directly: acts upstream of or within, IEA (8):
- LOC100492058 (tetraspanin-33)
- LOC116407651 (DELTA-thalatoxin-Avl1a-like)
- LOC116407760 (DELTA-thalatoxin-Avl1b-like)
- LOC116407761 (DELTA-thalatoxin-Avl1a-like)
- LOC116407762 (DELTA-thalatoxin-Avl1a-like)
- p2rx7 (purinergic receptor P2X, ligand gated ion channel, 7)
- p2rx7.2 (P2X purinoceptor 7 gene 2)
- tspan33 (tetraspanin 33)

Further genes annotated to more specific terms (1):
nup93

GO term: pore complex assembly
The aggregation, arrangement and bonding together of a set of components to form a pore complex. A pore complex is a small opening in a membrane that allows the passage of liquids and/or gases.
Identifier: GO:0046931
Synonyms: pore biosynthesis; pore formation
Parent terms: is a protein-containing complex assembly
Child terms with annotated genes: nuclear pore complex assembly (1)
